Set: BL6096 (MOV10)
Species: Homo sapiens
Database: Harmonizome dataset NURSA Protein Complexes
Set type: protein complex
Association: protein-protein complex associations by identification of protein in complex recovered using IP-MS
Measurement: protein complex by immuno-precipitation followed by mass spectrometry

Genes (429):
ACTBL2, SFPQ, EPRS1, PSMA4, YWHAB, PRDX1, DDX39A, PFN1, TARDBP, MCM5, FLNA, NRAP, RPLP1, SNRPA1, HNRNPH2, TUBB6, SMARCE1, RBBP4, STMN1, HSP90AB1, PRKDC, RRN3, DCD, CRBN, TOP2A,
MSN, MCM3, VARS1, PFKL, RPL24, ACTB, ASNS, DDX50, NIPBL, CSTA, MCM6, TALDO1, RPL4, HNRNPAB, TPI1, SNRPD1, PSAT1, SERPINB1, HNRNPR, EEF1A2, EPPK1, ANXA1, ASS1, GDA, ELAVL1,
EXOSC6, TUBGCP2, XRCC5, PPP1R12A, RPSA, HNRNPM, GATAD2B, RPL6, IGFBP3, RPLP0, PKM, EEF1B2P3, YBX1, PDIA4, HNRNPC, CBR1, VIM, RPS7, EXOSC4, KIF23, FAM120A, IPO5, PABPC4, MCM2, PARK7,
FLNB, NCAPD2, DDX3Y, HNRNPF, ARF6, DDX21, DKC1, RCN1, CAPG, GARS1, ACTC1, GCN1, RPS4Y1, NUDT5, AHCY, MCM7, RIF1, EBNA1BP2, CCT3, AHSA1, BRAP, USP7, YWHAE, HYOU1, PATL1,
MTA2, NUCLEOLIN, EIF4H, MOV10, HSPA6, SNRPD2, RPL14, FUS, UBA1, HSPA1B, AP2B1, CLTC, RPS17, HSPD1, TUBB, TOP1, IPO4, SNRPD3, H2BC10, EEF1G, MYL6, NME2, ISOC1, MARS1, CNOT1,
TOP2B, TAGLN2, PSMA8, FASN, PCNA, PAPSS2, MTHFD1, HNRNPK, PSMB3, MTREX, HNRNPA3, ACTRT2, MDC1, IMPDH2, PHGDH, TPM3, TUBA4A, NSUN2, USP39, TPD52, TRIM28, U2AF2, LMNA, HDGF, SMC1A,
LARS1, PDIA6, POLD2, ACTA1, SSB, FUBP1, MYL12A, RAD50, RPS2, CCT8, STIP1, SERPINB6, VAT1, PRPF8, RPL7A, RPS3, HSPA4, NELFB, EEF1A1, PSMA2, KIF15, PSMG1, IGF2BP3, EIF5AL1, UPF1,
ELP1, ILF2, HNRNPUL2, TCOF1, VCP, EZR, HNRNPA2B1, HNRNPH1, RPS24, PRPF19, FEN1, PPIA, GANAB, AIMP2, TARS1, DDX19A, LDHB, MDN1, ZNF326, ACTL6A, CFL1, PGK1, UBL4A, RPL22, EEF2,
AP3S1, PSMD11, RPS14, PSPC1, IGF2BP2, CCT5, PFKP, RIC8A, FAM120B, PABPC1, KIF11, FSCN1, RPL30, SMC3, CAPNS1, ACLY, DHX9, DDX5, S100P, EFHD2, MYO18A, HNRNPL, NACA, PUF60, PLOD3,
SRP14, PLIN3, RPL10A, RRM1, DDX46, SOD1, HNRNPA0, CAD, KPNB1, ACTN4, LARP1B, AHNAK, HSP90AA1, TUBB4B, PRDX2, CSE1L, EEF1D, MATR3, H2AC8, PFDN2, DSP, SFN, PSMB5, YWHAQ, IGF2BP1,
CPSF6, PDIA3, WDR5, CAND1, NOP56, ACTN3, DYNC1H1, APRT, CCT4, PDCD5, PSMD2, RPS3A, TPM2, HSPA1L, DIAPH1, MYL9, DEK, NQO1, IQGAP1, P4HB, AP2A1, PRDX6, KPNA6, SMC2, PCBP2,
G6PD, EIF4A3, DIDO1, RBMXL1, CCT6A, COPA, TXNRD1, TRIP13, RPS8, CCAR2, RARS1, VCL, HSPA8, PCMT1, TPM4, XRCC6, SND1, GDI2, RPS23, RPL13, SPTAN1, FKBP4, CLTCL1, RPL23A, PARP1,
GAR1, PSME3, WDR1, TRIM21, CORO1C, NUMA1, NOLC1, KHSRP, ERO1A, RUVBL1, NAP1L1, ANXA3, ATP6AP2, RPL19, PTBP1, IARS1, POLD1, BAG6, NQO2, SF3B1, BLVRB, SNRPA, PSMA5, DUT, RPS19,
SRGAP2, ANXA2, IPO11, ENO3, YWHAG, PBRM1, HCFC1, TLN1, RAB33B, HSPB1, RPL21, YWHAZ, RAN, SNRNP200, HNRNPA1, NPM1, FTH1, RPL8, MKI67, ELOA, CLIC1, DNM1L, HNRNPD, ANP32A, ENO1,
DARS1, ZNF185, RPL7, EFTUD2, SNRPE, H4C16, HNRNPU, LDHA, RPL11, ILF3, NCAPG, XPOT, PGAM1, RPLP2, TUBA3E, PAXIP1, SRM, NDRG1, RPS16, YBX3, MYO1C, LRRC40, S100A9, RRM2, SPATA16,
COPZ1, PRMT1, RPS13, MSH6, GAPDH, DHX15, ARHGDIA, NUDT21, DUSP9, EIF3A, PRKCSH, DDB1, ACO1, TCP1, AARS1, KARS1, CCT2, HRNR, PCMTD1, PSMB1, ANXA5, PSMD3, MSH2, ALYREF, HSPA5,
RPL18, CSTB, RPL27A, GPI, CCT7, GTF2I, SET, PFKM, TPR, NONO, RPS27A, CPS1, EIF4A2, SLC22A11, DCTN1, SF3A1, TKT, ALDOA, PCBP1, TUBA1B, DDX17, HSP90B1, RUVBL2, MYH9, SYNCRIP,
SF3B3, PEBP1, TXN, H1-3
